Organism: Homo sapiens
Source: CellMarker 2.0
Tissue: Vein
Condition: normal

Marker genes (8):
- RGS5 (regulator of G protein signaling 5): experiment (PMID 34030460)
- NR2F2 (nuclear receptor subfamily 2 group F member 2): experiment (PMID 34030460)
- VCAM1 (vascular cell adhesion molecule 1): experiment (PMID 34030460)
- PTGS1 (prostaglandin-endoperoxide synthase 1): experiment (PMID 34030460)
- ACKR1 (atypical chemokine receptor 1 (Duffy blood group)): experiment (PMID 32971526, 34030460)
- HDAC9 (histone deacetylase 9): experiment (PMID 34030460)
- SELP (selectin P): experiment (PMID 34030460)
- PLVAP (plasmalemma vesicle associated protein): experiment (PMID 32971526)

Cell type: Endothelial cell, Vein
Cell Ontology: CL:0000115
Papers: Cells of the adult human heart. Nature 2020 (PMID 32971526) | Integrated Single-Cell Atlas of Endothelial Cells of the Human Lung. Circulation 2021 (PMID 34030460)
